PABPC4L
Homo sapiens, miEAA, NPInter mature

microRNAs (22):
- hsa-miR-580-3p
- hsa-miR-195-3p
- hsa-miR-15b-3p
- hsa-miR-500a-3p
- hsa-miR-4282
- hsa-miR-147a
- hsa-miR-15a-3p
- hsa-miR-497-3p
- hsa-miR-424-3p
- hsa-miR-548c-3p
- hsa-miR-548l
- hsa-miR-320b
- hsa-miR-1272
- hsa-miR-577
- hsa-miR-590-3p
- hsa-miR-1246
- hsa-miR-501-3p
- hsa-miR-16-1-3p
- hsa-miR-320a-3p
- hsa-miR-488-3p
- hsa-miR-320c
- hsa-miR-320d
